Cowpox virus CrmC or CPXV191 protein (gene: CrmC)
Homo sapiens, Enrichr library Virus-Host PPI P-HIPSTer 2020

Set type: human proteins that interact, or are predicted to interact, with a virus or viral protein
Resource: http://phipster.org/

Genes (28):
- CD40LG (CD40 ligand)
- TNFSF11 (TNF superfamily member 11)
- LTA (lymphotoxin alpha)
- ATM (ATM serine/threonine kinase)
- B2M (beta-2-microglobulin)
- TNFSF15 (TNF superfamily member 15)
- CD8A (CD8 subunit alpha)
- TNF (tumor necrosis factor)
- LILRB2 (leukocyte immunoglobulin like receptor B2)
- CTNNB1 (catenin beta 1)
- SRC (SRC proto-oncogene, non-receptor tyrosine kinase)
- TNFSF14 (TNF superfamily member 14)
- TNFRSF10C (TNF receptor superfamily member 10c)
- TNFRSF11A (TNF receptor superfamily member 11a)
- TNFSF10 (TNF superfamily member 10)
- LILRB1 (leukocyte immunoglobulin like receptor B1)
- LTB (lymphotoxin beta)
- STAT1 (signal transducer and activator of transcription 1)
- NPM1 (nucleophosmin 1)
- ARHGEF4 (Rho guanine nucleotide exchange factor 4)
- GRB2 (growth factor receptor bound protein 2)
- STAT3 (signal transducer and activator of transcription 3)
- VCAM1 (vascular cell adhesion molecule 1)
- TNFRSF1B (TNF receptor superfamily member 1B)
- TNFRSF1A (TNF receptor superfamily member 1A)
- BTLA (B and T lymphocyte associated)
- FASLG (Fas ligand)
- EP300 (EP300 lysine acetyltransferase)
